GO term: glyceraldehyde-3-phosphate dehydrogenase (NAD+) (phosphorylating) activity
Species: Candida albicans SC5314
Database: Gene Ontology annotations
Description: Catalysis of the reaction: D-glyceraldehyde 3-phosphate + phosphate + NAD+ = 3-phospho-D-glyceroyl phosphate + NADH + H+.
Identifier: GO:0004365
Parent terms: is a glyceraldehyde-3-phosphate dehydrogenase (phosphorylating, [NAD(P)+] ) activity
Aspect: molecular function
Evidence codes: IBA biological aspect of ancestor; IDA direct assay

Genes annotated directly (1):
- TDH3 (glyceraldehyde-3-phosphate dehydrogenase (phosphorylating)): enables, IDA PMID:9260938; IDA PMID:10219595; IDA PMID:10481087; IDA PMID:14654434; 1 more
